# ABprappp

Organism: Caenorhabditis elegans
Source: WormBase anatomy annotations

embryonic cell

Genes expressed here (5):
- egl-18 (Putative transcription factor egl-18): WBPaper00004833
- elt-6 (Transcription factor elt-6): WBPaper00004833
- hcp-3 (Histone H3-like centromeric protein hcp-3): uncertain, WBPaper00005281
- hlh-2 (Helix-loop-helix protein hlh-2): WBPaper00002826
- ten-1 (EGF-like domain-containing protein;Teneurin-1;Tox-GHH domain-containing protein): WBPaper00025239

Genes expressed here: WBPaper00040986 (39):
egl-27, C25D7.10, sdz-28, hlh-26, sup-37, isw-1, lin-13, pes-1, swsn-7, lsy-27, cnd-1, T22C8.3, mml-1, ceh-32, B0310.2, hsp-3, pax-3, ceh-43, tlp-1, lin-1, nhr-2, nfyb-1, fkh-4, ZK185.1, mir-57,
nob-1, hmg-1.2, tbx-11, sdc-2, F16B12.6, elt-1, myrf-2, nhr-25, die-1, sdz-38, attf-2, mep-1, moe-3, aptf-4

Identifier: WBbt:0006702
Parent terms: is a embryonic cell
